Amyloid neuropathy
Homo sapiens, Enrichr library Rare Diseases AutoRIF Gene Lists

Set type: genes associated with a disease
Resource: https://amp.pharm.mssm.edu/geneshot/

Genes (108):
ABO, ACE, AFP, AGT, AIF1, APCS, APOA1, APOE, APP, ARNT, BACE1, BAD, BDNF, BGN, BID, CA1, CA2, CASP3, CAST, CCL2, CCL3, CD14, CD68, CRCP, DNMT1,
DSP, EMB, EPO, FAP, FAS, FIG4, FURIN, GCA, GDAP1, GFAP, GJB1, GLS, GSN, GSS, HGF, HLCS, HMGB1, HP, HSF1, HSPB1, HSPB8, IAPP, IDE, ITCH, ITM2B,
KIN, KIT, LEP, LIF, LPA, MAG, MAK, MFN2, MME, MMP9, MPG, MPZ, MYC, NAV1, NGF, NODAL, NOS2, NOTO, NPHS1, NRG1, PALM, PGD, PGP, PMP22, PNP,
POLE, POMC, PRKN, PRNP, PSEN1, PTEN, PTGS2, PTX3, PYY, RBP4, RELA, REN, RHO, RIDA, RPE, SAA1, SAA2, SBF2, SCN9A, SCT, SFN, SH3TC2, SRI, TG, TLE5,
TNF, TRPM2, TRPM8, TTR, TYR, UCHL1, VEGFA, VIP
